Relations of Homo sapiens MTCL1 in curated interaction databases, through Pathway Commons

MTCL1 interacts with AMOT (IntAct/BioGRID) [PMID 24255178]; ANKRD44 (IntAct/BioGRID) [PMID 26186194, 28514442, 33961781]; ATG16L1 (BioGRID) [PMID 37689310]; BAIAP2 (HPRD) [PMID 14676191]; C11orf68 (BioGRID) [PMID 32296183]; CAPZA1 (BioGRID) [PMID 33961781]; CAPZA2 (IntAct/BioGRID) [PMID 26186194, 26496610, 28514442, 33961781]; CAPZB (BioGRID) [PMID 33961781, 35271311]; CDC42 (HPRD) [PMID 14676191]; CDC5L (IntAct/BioGRID) [PMID 20467437]; CFH (BioGRID) [PMID 34943047]; CLK1 (BioGRID) [PMID 26167880]; CLNS1A (BioGRID) [PMID 35271311]; CYFIP1 (HPRD) [PMID 14676191]; CYFIP2 (HPRD) [PMID 14676191]; CYLD (BioGRID) [PMID 31067453]; DDX21 (BioGRID) [PMID 35271311]; DOCK7 (HPRD) [PMID 14676191]; DYNLL1 (IntAct/BioGRID) [PMID 20360068, 26496610, 33961781, 35271311]; DYNLL2 (BioGRID) [PMID 33961781]; EEF1AKMT3 (BioGRID) [PMID 33961781]; EFTUD2 (BioGRID) [PMID 28515276]; EGLN3 (IntAct/BioGRID) [PMID 26972000]; FBXW7 (BioGRID) [PMID 33658012]; FZR1 (BioGRID) [PMID 33306668].
MTCL1 interacts with GLI4 (BioGRID) [PMID 33961781]; GSK3A (BioGRID) [PMID 36779422]; GSK3B (BioGRID) [PMID 36779422]; HOOK2 (IntAct) [PMID 34882091]; HSPA5 (BioGRID) [PMID 36042349]; KATNAL2 (IntAct) [PMID 26929214]; KCTD20 (HPRD) [PMID 14676191]; KIF14 (BioGRID) [PMID 31586073]; KIF23 (BioGRID) [PMID 31586073]; KRT8 (BioGRID) [PMID 34079125]; MAGEA10 (IntAct/BioGRID) [PMID 26496610]; MARK2 (IntAct/BioGRID) [PMID 19615732, 20360068, 23902687, 26496610, 32707033]; MARK3 (IntAct/BioGRID) [PMID 25852190, 32707033]; MARK4 (IntAct/BioGRID) [PMID 14676191]; MOV10 (BioGRID) [PMID 22658674]; MYBBP1A (HPRD) [PMID 14676191]; MYO6 (IntAct/BioGRID) [PMID 29467281]; NDC80 (BioGRID) [PMID 34079125]; NDEL1 (IntAct/BioGRID) [PMID 28514442, 33961781]; NEDD1 (IntAct/BioGRID) [PMID 26496610]; NR3C1 (BioGRID) [PMID 31182584]; NSDHL (BioGRID) [PMID 35271311]; NXF1 (BioGRID) [PMID 22658674]; ODF2 (IntAct) [PMID 35709258]; P4HA3 (IntAct/BioGRID) [PMID 28514442, 33961781].
MTCL1 interacts with PNMA1 (HPRD) [PMID 14676191]; PNMA2 (BioGRID/HPRD) [PMID 14676191, 33961781]; PPP2CB (HPRD) [PMID 14676191]; PPP2R1A (IntAct/BioGRID/HPRD) [PMID 14676191, 26496610, 33961781]; PPP2R2B (IntAct/BioGRID) [PMID 19156129, 28330616, 33961781]; PPP2R2C (IntAct/BioGRID) [PMID 26186194, 28514442, 33961781]; PPP2R5A (BioGRID) [PMID 33961781]; PRC1 (BioGRID) [PMID 31586073]; PRKCI (HPRD) [PMID 14676191]; PRNP (BioGRID) [PMID 36543142]; PTMA (BioGRID) [PMID 35271311]; RAMP3 (HPRD) [PMID 14676191]; RNF123 (BioGRID) [PMID 29676528]; RNF41 (IntAct/BioGRID/HPRD) [PMID 14676191, 26496610, 29560723]; SAMHD1 (IntAct/BioGRID) [PMID 26496610]; SBDS (BioGRID) [PMID 35271311]; SENP3 (BioGRID) [PMID 33961781]; SMARCA4 (HPRD) [PMID 14676191]; SNX6 (BioGRID) [PMID 33961781]; SQSTM1 (BioGRID) [PMID 33545068]; SRPK2 (BioGRID) [PMID 26167880]; SRSF1 (IntAct) [PMID 19116412]; STK40 (BioGRID) [PMID 28089446]; TNIP2 (BioGRID) [PMID 27609421]; TOLLIP (BioGRID) [PMID 33545068].
MTCL1 interacts with TRIM25 (BioGRID) [PMID 29117863]; TRIM36 (BioGRID) [PMID 34079125]; TUBA1B (BioGRID) [PMID 23902687]; TUBB3 (BioGRID) [PMID 23902687]; TWF1 (IntAct) [PMID 20360068]; USP7 (HPRD) [PMID 14676191]; USP9X (HPRD) [PMID 14676191]; VIRMA (BioGRID) [PMID 29507755]; WDR83 (BioGRID) [PMID 33961781]; YWHAB (IntAct/BioGRID) [PMID 36931259]; YWHAG (IntAct/BioGRID) [PMID 36931259]; YWHAH (IntAct/BioGRID/HPRD) [PMID 14676191, 36931259]; YWHAZ (HPRD) [PMID 14676191]; ZBTB1 (BioGRID) [PMID 24657165]; ZNF223 (IntAct/BioGRID) [PMID 28514442, 33961781]; ZNF26 (BioGRID) [PMID 33961781]; ZNF263 (IntAct/BioGRID) [PMID 28514442, 33961781]; ZNF555 (IntAct/BioGRID) [PMID 28514442, 33961781]; ZNF785 (IntAct/BioGRID) [PMID 28514442, 33961781].